Organism: Homo sapiens
Source: TFLink, small- and large-scale evidence (part 2 of 3)

Targets, continued:
GNAI3, GNAL, GNAO1, GNAQ, GNAS, GNAZ, GNB1, GNB1L, GNB2, GNB5, GNE, GNG10, GNG2, GNG3, GNG5, GNGT1, GNL1, GNL2, GNL3, GNLY, GNPDA1, GNPNAT1, GNS, GOLGA1, GOLGA2,
GOLGA6A, GOLGA6L9, GOLGA7, GOLIM4, GOLM2, GON4L, GORAB, GOSR1, GOSR2, GOT1, GOT1L1, GP2, GPA33, GPALPP1, GPANK1, GPAT4, GPATCH1, GPATCH11, GPATCH2, GPATCH3, GPATCH4, GPATCH8, GPBP1, GPBP1L1, GPC2,
GPCPD1, GPD1, GPHB5, GPLD1, GPN2, GPN3, GPNMB, GPR107, GPR137B, GPR137C, GPR146, GPR148, GPR150, GPR151, GPR156, GPR157, GPR15LG, GPR160, GPR161, GPR162, GPR17, GPR173, GPR176, GPR19, GPR21,
GPR61, GPR63, GPR78, GPR84, GPR85, GPRASP3, GPRC5A, GPRC5B, GPRC5C, GPRIN2, GPRIN3, GPSM3, GPX2, GPX3, GPX4, GRAMD1A, GRAMD1B, GRAMD1C, GRAMD2A, GRAMD2B, GRB10, GRB2, GRB7, GREB1, GREB1L,
GREM2, GRHL1, GRHL3, GRHPR, GRIA3, GRIA4, GRID1, GRIFIN, GRIK3, GRIN2B, GRINA, GRIP1, GRIP2, GRIPAP1, GRK3, GRK4, GRK5, GRM1, GRM3, GRM4, GRM5, GRN, GRPEL1, GRPEL2, GRSF1,
GSAP, GSDMA, GSDME, GSE1, GSG1L, GSKIP, GSN, GSPT1, GSPT2, GSS, GSTA4, GSTCD, GSTM2, GSTM4, GSTO1, GSTO2, GSX1, GTF2A1L, GTF2A2, GTF2B, GTF2E1, GTF2F2, GTF2H1, GTF2H2C, GTF2H3,
GTF2H4, GTF2I, GTF2IRD1, GTF2IRD2, GTF3A, GTF3C1, GTF3C2, GTF3C3, GTF3C5, GTF3C6, GTPBP10, GTPBP2, GTPBP3, GTPBP4, GTPBP8, GTSE1, GTSF1, GTSF1L, GUCD1, GUF1, GUK1, GULP1, GUSB, GVQW3, GXYLT1,
GXYLT2, GYG1, GYS1, GZMK, H1-6, H2AC11, H2AC12, H2AC14, H2AC21, H2AC25, H2AC4, H2AC6, H2AC7, H2AJ, H2AP, H2BC1, H2BC11, H2BC12, H2BC14, H2BC15, H2BC17, H2BC4, H3-3A, H3C1, H4C1,
H4C7, H6PD, HAAO, HABP2, HACD1, HACD2, HACE1, HADH, HADHA, HADHB, HAGH, HAL, HAMP, HAND2, HAO2, HAPLN4, HARBI1, HARS1, HARS2, HAS1, HAT1, HAUS1, HAUS2, HAUS5, HAUS8,
HAVCR1, HAVCR2, HAX1, HBEGF, HBP1, HBZ, HCAR1, HCFC2, HCRT, HCRTR1, HDAC1, HDAC2, HDAC3, HDAC4, HDAC5, HDAC6, HDAC7, HDAC9, HDC, HDDC2, HDGF, HDGFL1, HDGFL2, HDHD5, HDLBP,
HEATR1, HEATR3, HEATR5A, HEATR5B, HECTD1, HECTD3, HECTD4, HECW2, HELLS, HELQ, HEMK1, HEMK2, HEPACAM, HERC1, HERC2, HERC4, HERC5, HERC6, HERPUD1, HERPUD2, HES1, HES4, HEXA, HEXD, HEXIM2,
HEY1, HEY2, HEYL, HFE, HGF, HGSNAT, HHAT, HHEX, HHIPL2, HIBADH, HID1, HIF1AN, HIF3A, HIGD1A, HIGD1B, HIGD2B, HILPDA, HINFP, HINT1, HINT2, HIP1R, HIPK1, HIRA, HIVEP1, HIVEP3,
HJURP, HJV, HK1, HK3, HKDC1, HLA-C, HLA-DMA, HLA-DMB, HLA-DOA, HLA-DPA1, HLA-DPB1, HLA-DQA1, HLA-DQA2, HLA-DQB2, HLCS, HLF, HLTF, HLX, HM13, HMBOX1, HMBS, HMCN1, HMCN2, HMG20B, HMGA1,
HMGA2, HMGB1, HMGB2, HMGB3, HMGCL, HMGCR, HMGCS1, HMGN1, HMGN2, HMGN4, HMGN5, HMGXB3, HMHB1, HMOX1, HMX3, HNF1A, HNF4G, HNRNPA1, HNRNPA2B1, HNRNPAB, HNRNPC, HNRNPD, HNRNPF, HNRNPH1, HNRNPK,
HNRNPL, HNRNPLL, HNRNPM, HNRNPR, HNRNPU, HNRNPUL1, HOGA1, HOMER1, HOMER2, HOOK2, HOOK3, HORMAD1, HORMAD2, HOXA1, HOXA10, HOXA11, HOXA13, HOXA2, HOXA3, HOXA5, HOXA9, HOXB3, HOXB6, HOXB7, HOXC11,
HOXC4, HOXC5, HOXC6, HOXC9, HOXD13, HOXD8, HP1BP3, HPCAL1, HPF1, HPGD, HPN, HPRT1, HPS1, HPSE, HPSE2, HPX, HRCT1, HRH1, HRH2, HRK, HS1BP3, HS2ST1, HS6ST1, HS6ST3, HSCB,
HSD11B1, HSD11B1L, HSD11B2, HSD17B11, HSD17B14, HSD17B2, HSD17B3, HSD17B4, HSD17B6, HSD17B7, HSDL1, HSDL2, HSF1, HSH2D, HSP90AA1, HSP90AB1, HSP90B1, HSPA12A, HSPA1A, HSPA1B, HSPA2, HSPA4, HSPA4L, HSPA6, HSPA8,
HSPB2, HSPB2-C11orf52, HSPB8, HSPB9, HSPBAP1, HSPD1, HSPE1, HSPE1-MOB4, HTR2C, HTR3A, HTR3B, HTR3D, HTRA1, HTT, HUS1, HUWE1, HYCC2, HYDIN, HYKK, HYLS1, HYOU1, HYPK, IAH1, IARS1, IBTK,
ICA1, ICA1L, ICAM1, ICAM3, ICAM5, ICMT, ID2, ID3, ID4, IDE, IDH1, IDH3A, IDH3B, IDI2, IER3, IFFO2, IFI27, IFI27L2, IFITM3, IFNAR1, IFNGR1, IFNGR2, IFRD2, IFT122, IFT140,
IFT172, IFT20, IFT27, IFT38, IFT43, IFT46, IFT52, IFT54, IFT56, IFT74, IFT80, IFT81, IFT88, IFTAP, IGBP1, IGDCC3, IGDCC4, IGF1, IGF1R, IGF2, IGF2BP2, IGF2BP3, IGF2R, IGFBP1, IGFBP2,
IGFBP3, IGFBP5, IGFBP6, IGFL2, IGFL4, IGFN1, IGHG1, IGHV1-2, IGHV1-24, IGHV1-3, IGHV1OR15-9, IGHV1OR21-1, IGHV3-72, IGKC, IGKV1-12, IGKV1-17, IGKV1-6, IGKV1OR2-108, IGKV3-20, IGKV3D-20, IGKV6-21, IGKV6D-41, IGLC2, IGLC3, IGLJ1,
IGLJ3, IGLJ4, IGLJ5, IGLJ6, IGLJ7, IGLL5, IGLV1-36, IGLV1-40, IGLV1-44, IGLV1-47, IGLV11-55, IGLV2-11, IGLV2-14, IGLV2-23, IGLV2-33, IGLV2-8, IGLV3-10, IGLV3-12, IGLV3-16, IGLV3-19, IGLV3-21, IGLV3-22, IGLV3-25, IGLV3-27, IGLV3-32,
IGLV3-9, IGLV4-60, IGLV5-37, IGLV5-45, IGLV5-52, IGLV6-57, IGLV7-43, IGLV7-46, IGLV9-49, IGSF1, IGSF11, IGSF21, IGSF22, IGSF5, IGSF9B, IHH, IK, IKBKB, IKBKE, IKBKG, IKZF4, IL10, IL10RA, IL11RA, IL12B,
IL12RB2, IL13RA1, IL15, IL16, IL17B, IL17D, IL17RA, IL17RD, IL17RE, IL18, IL18BP, IL18R1, IL19, IL1B, IL1R1, IL1R2, IL20, IL20RA, IL23A, IL23R, IL24, IL27RA, IL2RA, IL2RB, IL32,
IL34, IL36RN, IL38, IL40, IL4I1, IL4R, IL5, IL5RA, IL6, IL6ST, IL7R, IL9, IL9R, ILDR1, ILF2, ILF3, ILK, ILKAP, ILRUN, IMMP2L, IMMT, IMP3, IMP4, IMPA1, IMPA2,
IMPDH1, IMPDH2, IMPG1, INAVA, INCENP, ING1, ING2, ING3, INHA, INHBA, INHBE, INIP, INKA2, INO80, INO80B, INO80B-WBP1, INO80C, INO80D, INO80E, INPP1, INPP4A, INPP5A, INPP5B, INPP5D, INSC,
INSIG2, INSM1, INSR, INSYN2A, INTS11, INTS12, INTS13, INTS14, INTS15, INTS2, INTS3, INTS4, INTS7, INTS9, INTU, INVS, IP6K2, IP6K3, IPCEF1, IPO11, IPO13, IPO4, IPO5, IPO7, IPO8,
IPO9, IQCC, IQCE, IQCF1, IQCF6, IQCK, IQCN, IQGAP1, IQGAP2, IQGAP3, IQSEC1, IQUB, IRAG1, IRAK1BP1, IRAK4, IREB2, IRF2, IRF2BPL, IRF3, IRF8, IRF9, IRGM, IRGQ, IRS2, IRS4,
IRX3, IRX4, IRX5, ISCA2, ISG15, ISG20L2, ISL2, ISLR, ISLR2, IST1, ISYNA1, ITCH, ITGA1, ITGA2, ITGA3, ITGA4, ITGA5, ITGA7, ITGA8, ITGAD, ITGAL, ITGAM, ITGAV, ITGAX, ITGB1BP1,
ITGB3BP, ITGB5, ITGB6, ITGB7, ITGB8, ITGBL1, ITIH1, ITIH4, ITIH5, ITK, ITLN1, ITLN2, ITPKC, ITPR1, ITPR3, ITPRID2, ITPRIPL1, ITSN1, IVD, IWS1, IZUMO1, JADE1, JAG1, JAG2, JAK2,
JAK3, JAKMIP2, JARID2, JAZF1, JCAD, JCHAIN, JDP2, JHY, JMJD1C, JMJD4, JMJD6, JMJD7, JOSD2, JPH1, JPH3, JPH4, JRK, JTB, JUN, JUNB, JUND, JUP, KALRN, KANK2, KANK3,
KANSL1, KANSL2, KANSL3, KASH5, KAT14, KAT2A, KAT2B, KAT6A, KAT6B, KAT7, KAT8, KATNAL1, KATNAL2, KATNIP, KAZN, KBTBD11, KBTBD12, KBTBD2, KBTBD3, KBTBD4, KBTBD6, KBTBD7, KCMF1, KCNA2, KCNA4,
KCNA5, KCNA6, KCNAB1, KCNB1, KCNB2, KCNC1, KCNC3, KCNC4, KCNE3, KCNE5, KCNG2, KCNG3, KCNG4, KCNH2, KCNH3, KCNH5, KCNH7, KCNIP1, KCNIP2, KCNIP4, KCNJ10, KCNJ14, KCNJ15, KCNJ5, KCNJ5-AS1,
KCNK1, KCNK15, KCNK16, KCNK3, KCNK5, KCNMB4, KCNN1, KCNN3, KCNN4, KCNQ2, KCNQ4, KCNQ5, KCNS1, KCNS3, KCNT1, KCTD10, KCTD13, KCTD15, KCTD16, KCTD19, KCTD2, KCTD21, KCTD3, KCTD5, KDELR1,
KDELR2, KDELR3, KDM1A, KDM1B, KDM2A, KDM3A, KDM3B, KDM4A, KDM4D, KDM4F, KDM5A, KDM5B, KDM5C, KDM6A, KDM7A, KDM8, KEAP1, KEL, KGD4, KHDC1, KHDC4, KHDRBS2, KHDRBS3, KIAA0040, KIAA0232,
KIAA0319, KIAA0319L, KIAA0513, KIAA0586, KIAA1143, KIAA1549L, KIAA1586, KIAA1614, KIAA1671, KIAA1755, KIAA2012, KICS2, KIDINS220, KIF13A, KIF13B, KIF14, KIF15, KIF16B, KIF18A, KIF18B, KIF1B, KIF20A, KIF20B, KIF21A, KIF21B,
KIF22, KIF23, KIF25, KIF26B, KIF2A, KIF2B, KIF2C, KIF3A, KIF3B, KIF4B, KIF5A, KIF5C, KIF6, KIF9, KIFAP3, KIFBP, KIFC1, KIFC3, KIR2DL4, KIR3DL2, KIRREL1, KIRREL3, KISS1, KIZ, KLC1,
KLC2, KLC4, KLF11, KLF13, KLF4, KLF5, KLF6, KLHDC10, KLHDC2, KLHDC3, KLHDC4, KLHDC8A, KLHDC8B, KLHDC9, KLHL10, KLHL11, KLHL12, KLHL13, KLHL21, KLHL22, KLHL23, KLHL24, KLHL26, KLHL27, KLHL29,
KLHL3, KLHL31, KLHL32, KLHL33, KLHL42, KLHL7, KLK1, KLK13, KLK14, KLK15, KLK2, KLK3, KLK6, KLK7, KLK8, KLKB1, KLRC1, KLRG1, KMO, KMT2A, KMT2B, KMT2D, KMT5A, KNL1, KNOP1,
KNSTRN, KNTC1, KPNA1, KPNA2, KPNA3, KPNA4, KPNA5, KPNA6, KPNB1, KRABD1, KRABD3, KRABD4, KRCC1, KREMEN2, KRT12, KRT13, KRT15, KRT18, KRT19, KRT2, KRT20, KRT23, KRT24, KRT27, KRT3,
KRT39, KRT40, KRT5, KRT6A, KRT7, KRT73, KRT76, KRT78, KRT79, KRT8, KRT83, KRT86, KRT9, KRTAP1-4, KRTAP10-1, KRTAP10-10, KRTAP10-9, KRTAP12-1, KRTAP12-4, KRTAP17-1, KRTAP19-1, KRTAP19-3, KRTAP19-4, KRTAP19-5, KRTAP20-2,
KRTAP4-3, KRTAP5-2, KRTAP5-4, KRTAP5-7, KRTAP5-8, KRTAP6-1, KRTAP6-3, KRTAP8-1, KSR1, KXD1, KYAT1, L3MBTL1, LACTB2, LAD1, LAIR1, LAMA2, LAMA3, LAMA4, LAMB1, LAMB3, LAMB4, LAMC2, LAMC3, LAMP1, LAMTOR1,
LAMTOR3, LAMTOR5, LANCL1, LANCL2, LAP3, LAPTM4A, LARGE1, LARGE2, LARP1, LARP1B, LARP4, LARP4B, LARP6, LARP7, LARS2, LAS1L, LASP1, LAT2, LATS2, LAX1, LAYN, LBR, LBX1, LBX2, LCA5,
LCA5L, LCAT, LCE1C, LCE2A, LCE3A, LCE3D, LCMT1, LCN15, LCN9, LCOR, LCORL, LCP1, LCP2, LCT, LDAH, LDB1, LDHA, LDHAL6B, LDHB, LDLR, LDLRAD1, LDLRAD3, LDLRAD4, LDLRAP1, LEF1,
LEFTY2, LEMD1, LEMD2, LEMD3, LENG1, LENG8, LEO1, LEPR, LEPROT, LETM2, LETMD1, LEUTX, LGALS12, LGALS13, LGALS2, LGALS4, LGALS8, LGI1, LGI4, LGMN, LGR6, LHFPL4, LHFPL5, LHPP, LHX1,
LHX4, LHX5, LHX6, LHX9, LIAS, LIFR, LIG3, LILRA2, LILRA5, LILRB1, LILRB4, LIMA1, LIMCH1, LIMD1, LIMK2, LIMS1, LIMS2, LIN28B, LIN54, LIN7C, LIN9, LINC02694, LINC02898, LINC02961, LINC03040,
LINGO1, LIPA, LIPC, LIPE, LIPG, LIPH, LITAF, LLPH, LMAN1L, LMAN2, LMAN2L, LMBR1, LMBR1L, LMBRD1, LMBRD2, LMCD1, LMF1, LMF2, LMLN, LMNA, LMNB1, LMO2, LMO4, LMO7, LMOD1,
LMOD3, LMTK2, LNX1, LOC100505841, LOC101059915, LOC102723971, LOC400499, LOC730098, LONP2, LONRF1, LONRF3, LOX, LOXHD1, LOXL2, LOXL3, LOXL4, LPA, LPAR1, LPAR5, LPCAT2, LPCAT3, LPCAT4, LPIN1, LPIN2, LPIN3,
LPO, LPP, LRAT, LRATD1, LRBA, LRCH1, LRCH3, LRCOL1, LRFN2, LRFN3, LRGUK, LRIG1, LRIG2, LRIG3, LRIT1, LRMDA, LRP1, LRP11, LRP1B, LRP3, LRP4, LRP6, LRP8, LRPPRC, LRRC15,
LRRC17, LRRC2, LRRC20, LRRC23, LRRC27, LRRC3, LRRC37B, LRRC40, LRRC41, LRRC42, LRRC46, LRRC49, LRRC4B, LRRC4C, LRRC52, LRRC63, LRRC7, LRRC71, LRRC75A, LRRC8C, LRRC8D, LRRC9, LRRD1, LRRFIP1, LRRIQ1,
LRRK1, LRRN2, LRRTM3, LRSAM1, LRTOMT, LSG1, LSM12, LSM5, LSMEM1, LSP1, LSR, LST1, LTA, LTA4H, LTAP1, LTB, LTBP1, LTBP3, LTBP4, LTC4S, LTF, LTN1, LTV1, LUC7L, LUC7L2,
LUC7L3, LUZP1, LVRN, LY6G6E, LY6K, LY86, LY9, LYL1, LYN, LYNX1, LYPD4, LYPD5, LYPLA2, LYRM1, LYRM4, LYRM7, LYRM9, LYSMD1, LYSMD3, LYSMD4, LYST, LYVE1, LYZL6, LZIC, LZTFL1,
LZTR1, LZTS2, LZTS3, M6PR, MACF1, MACIR, MACO1, MACROD2, MACROH2A1, MACROH2A2, MAD1L1, MAD2L1, MAD2L1BP, MADCAM1, MADD, MAEA, MAEL, MAFB, MAFK, MAG, MAGED1, MAGED2, MAGEE2, MAGI1, MAGI2,
MAGI3, MAGOH, MAGOHB, MAGT1, MAJIN, MAK, MAK16, MALRD1, MALT1, MAML1, MAML2, MAMSTR, MAN1A1, MAN1C1, MAN2A2, MAN2B2, MAN2C1, MANEAL, MAOA, MAP1B, MAP1LC3A, MAP1LC3B, MAP1LC3B2, MAP1LC3C, MAP1S,
MAP2, MAP2K1, MAP2K5, MAP2K6, MAP3K10, MAP3K12, MAP3K13, MAP3K2, MAP3K21, MAP3K3, MAP3K4, MAP3K5, MAP3K7, MAP3K7CL, MAP4K1, MAP4K3, MAP4K4, MAP6D1, MAP7D1, MAP9, MAPK1, MAPK10, MAPK13, MAPK14, MAPK1IP1L,
MAPK4, MAPK6, MAPK8, MAPK8IP1, MAPK9, MAPKAP1, MAPKAPK3, MAPKBP1, MAPRE2, MAPRE3, MAPT, MARCHF10, MARCHF2, MARCHF3, MARCHF4, MARCHF6, MARCHF7, MARCHF8, MARCHF9, MARCKS, MARCOL, MARF1, MARK1, MARK2, MARK3,
MARK4, MARS1, MARVELD1, MARVELD2, MASP1, MAST1, MAST2, MAST3, MAST4, MASTL, MAT1A, MAT2A, MAT2B, MATCAP1, MATCAP2, MATK, MATN1, MATN2, MATR3, MAX, MAZ, MB, MB21D2, MBD1, MBD4,
MBD6, MBIP, MBLAC2, MBNL3, MBOAT7, MBP, MBTD1, MBTPS1, MCC, MCCC1, MCCC2, MCEE, MCF2L, MCFD2, MCM10, MCM2, MCM3, MCM3AP, MCM4, MCM5, MCM7, MCM8, MCMBP, MCMDC2, MCOLN3,
MCRIP1, MCRIP2, MCRS1, MCTP1, MCTP2, MCU, MDC1, MDFIC, MDGA1, MDGA2, MDH1, MDH1B, MDK, MDM2, MDM4, MDS2, ME1, ME3, MEA1, MEAF6, MEAK7, MECOM, MECP2, MECR, MED12,
MED12L, MED13, MED13L, MED14, MED15, MED17, MED18, MED21, MED23, MED24, MED26, MED27, MED28, MED29, MED30, MED6, MED7, MEF2A, MEF2C, MEF2D, MEGF10, MEGF11, MEGF8, MEIG1, MEIKIN,
MEIOB, MEIOC, MEIS1, MEIS2, MEIS3, MELK, MEN1, MEOX1, MEOX2, MEPCE, MESD, MEST, MET, METAP1, METAP1D, METRN, METTL14, METTL15, METTL16, METTL17, METTL18, METTL21A, METTL22, METTL23, METTL25B,
METTL2B, METTL4, METTL5, METTL6, METTL8, METTL9, MEX3C, MEX3D, MFAP1, MFAP3, MFAP3L, MFAP4, MFGE8, MFN1, MFN2, MFNG, MFSD1, MFSD12, MFSD6, MFSD8, MGA, MGAM, MGAM2, MGAT1, MGAT4A,
MGAT4B, MGAT4C, MGAT4D, MGAT5, MGAT5B, MGLL, MGST1, MGST3, MIA3, MIB1, MIB2, MICAL1, MICAL2, MICAL3, MICB, MICOS10, MICOS10-NBL1, MICOS13, MICU1, MID1, MID1IP1, MIDN, MIEF1, MIER2, MILR1,
MINDY1, MINDY4B, MINK1, MIOS, MIP, MIR9-1HG, MIS12, MISFA, MITD1, MITF, MIX23, MIXL1, MKI67, MKLN1, MKNK1, MKRN1, MKRN2OS, MKRN3, MKS1, MLC1, MLEC, MLF2, MLH1, MLH3, MLLT10,
MLLT11, MLLT3, MLLT6, MLN, MLPH, MLST8, MLX, MLXIPL, MLYCD, MMAA, MMACHC, MMADHC, MMP15, MMP16, MMP19, MMP2, MMP23B, MMP26, MMP28, MMP7, MMS19, MMS22L, MN1, MNAT1, MND1,
MNDA, MNT, MNX1, MOB1A, MOB1B, MOBP, MOCS1, MOCS3, MOG, MOGAT2, MOGAT3, MOK, MON1A, MON1B, MON2, MORC1, MORC2, MORC3, MORF4L1, MORN4, MORN5, MOSPD2, MOV10, MOV10L1, MPDU1,
MPDZ, MPG, MPHOSPH10, MPHOSPH6, MPHOSPH8, MPHOSPH9, MPI, MPIG6B, MPND, MPP1, MPP2, MPP3, MPP7, MPPE1, MPRIP, MPV17, MPZ, MPZL2, MPZL3, MRAS, MRC2, MREG, MRLN, MRM2, MRNIP,
MRO, MROH1, MROH7, MRPL1, MRPL10, MRPL13, MRPL15, MRPL17, MRPL21, MRPL22, MRPL24, MRPL27, MRPL30, MRPL32, MRPL33, MRPL34, MRPL36, MRPL37, MRPL4, MRPL40, MRPL41, MRPL42, MRPL44, MRPL46, MRPL48,
MRPL52, MRPL53, MRPL55, MRPL9, MRPS11, MRPS14, MRPS15, MRPS16, MRPS18B, MRPS18C, MRPS2, MRPS22, MRPS23, MRPS24, MRPS25, MRPS27, MRPS30, MRPS31, MRPS33, MRPS35, MRPS7, MRS2, MRTFB, MRTO4, MS4A14,
MS4A6A, MS4A7, MS4A8, MSANTD2, MSANTD3, MSGN1, MSH2, MSH3, MSH5, MSH6, MSI1, MSI2, MSL2, MSL3, MSMO1, MSRB2, MST1, MST1R, MSTO1, MSX1, MT1A, MT1F, MT1HL1, MTA1, MTA2,
MTA3, MTARC1, MTARC2, MTCH1, MTCH2, MTCL1, MTCL3, MTCP1, MTERF1, MTERF4, MTF1, MTF2, MTFMT, MTFR1, MTHFD1, MTHFD1L, MTHFSD, MTIF2, MTIF3, MTLN, MTM1, MTMR1, MTMR10, MTMR14, MTMR2,
MTMR4, MTMR6, MTMR9, MTO1, MTOR, MTPAP, MTR, MTRES1, MTRF1, MTRF1L, MTRFR, MTRR, MTSS1, MTTP, MTUS1, MTUS2, MTX2, MUC1, MUC12, MUC16, MUC19, MUC20, MUC22, MUC5B, MUC6,
MUCL3, MUL1, MUTYH, MVB12A, MVK, MVP, MX1, MX2, MXD1, MXI1, MXRA7, MYADM, MYB, MYBL1, MYBPC1, MYBPC2, MYBPHL, MYC, MYCBP, MYCBP2, MYCBPAP, MYCN, MYCT1, MYD88, MYF5,
MYG1, MYH10, MYH11, MYH14, MYH9, MYL12A, MYL12B, MYL4, MYL6B, MYL7, MYL9, MYLK, MYLK3, MYMK, MYMX, MYO15A, MYO15B, MYO16, MYO18B, MYO19, MYO1A, MYO1B, MYO1C, MYO1D, MYO1E,
MYO1F, MYO1H, MYO3A, MYO5A, MYO5B, MYO6, MYO7A, MYO9A, MYO9B, MYOCOS, MYOF, MYOG, MYOM1, MYOM2, MYOM3, MYOZ3, MYPN, MYRIP, MYSM1, MYT1L, MZB1, MZT2B, N4BP1, N4BP2, N4BP2L2,
NAA11, NAA15, NAA16, NAA25, NAA38, NAA50, NAA60, NAALAD2, NAB1, NAB2, NABP1, NACA, NACA2, NADK, NADSYN1, NAF1, NAGA, NAGK, NAGPA, NAIF1, NALCN, NANOG, NANOS1, NANOS3, NANP,
NANS, NAP1L1, NAP1L3, NAP1L4, NAP1L6P, NAPA, NAPEPLD, NAPG, NAPSA, NARS1, NARS2, NASP, NAT10, NAT9, NATD1, NAV1, NAV2, NAV3, NBAS, NBDY, NBEAL1, NBL1, NBN, NBPF1, NBPF3,
NCAM1, NCAN, NCAPD3, NCAPG, NCAPG2, NCAPH2, NCBP1, NCBP2, NCBP2AS2, NCDN, NCEH1, NCF1, NCF2, NCK1, NCK2, NCKAP1, NCKAP1L, NCLN, NCMAP, NCOA1, NCOA2, NCOA4, NCOA6, NCOA7, NCOR1,
NCOR2, NCR1, NCR3LG1, NCSTN, NDC1, NDC80, NDE1, NDFIP1, NDFIP2, NDP, NDRG1, NDRG2, NDRG3, NDST1, NDST2, NDUFA10, NDUFA2, NDUFA3, NDUFA5, NDUFA9, NDUFAF1, NDUFAF4, NDUFAF5, NDUFAF6, NDUFB2,
NDUFB3, NDUFB4, NDUFB5, NDUFB7, NDUFC1, NDUFC2, NDUFC2-KCTD14, NDUFS1, NDUFS2, NDUFS3, NDUFS6, NDUFV1, NDUFV2, NDUFV3, NEBL, NECAB2, NECAB3, NECAP1, NECTIN1, NECTIN2, NEDD4, NEDD4L, NEDD9, NEFL, NEIL1,
NEK1, NEK10, NEK11, NEK2, NEK5, NEK6, NEK7, NEK8, NEK9, NELFA, NELFB, NELFCD, NELFE, NELL1, NELL2, NEMF, NEMP1, NENF, NEO1, NES, NET1, NEU2, NEU3, NEURL1, NEURL4,
NEUROD4, NEUROG2, NEUROG3, NEXN, NFASC, NFAT5, NFATC1, NFATC2, NFATC2IP, NFATC3, NFATC4, NFE2, NFE2L1, NFE2L2, NFE2L3, NFIA, NFIB, NFIC, NFIX, NFKB1, NFKBIA, NFKBID, NFKBIE, NFKBIL1, NFRKB,
NFS1, NFU1, NFX1, NFYA, NFYB, NFYC, NGDN, NGLY1, NHERF1, NHLRC1, NHP2, NHSL1, NIBAN1, NICN1, NID1, NID2, NIF3L1, NIFK, NIN, NINL, NIP7, NIPA1, NIPAL2, NIPAL3, NIPBL,
NIT1, NIT2, NKAIN1, NKAIN2, NKAPD1, NKPD1, NKRF, NKTR, NKX6-1, NLE1, NLGN1, NLGN4X, NLK, NLN, NLRC5, NLRP1, NLRP11, NLRP14, NLRP3, NLRP4, NLRP6, NLRX1, NMD3, NME1, NME2,
NME4, NME5, NME7, NME8, NMNAT1, NMNAT2, NMNAT3, NMRK2, NMS, NMU, NMUR1, NNAT, NNMT, NNT, NOC3L, NOC4L, NOD1, NOD2, NOG, NOL10, NOL11, NOL3, NOL4, NOL4L, NOL7,
NOL9, NOLC1, NOM1, NONO, NOP16, NOP2, NOP53, NOP56, NOP58, NOS1AP, NOS3, NOSIP, NOTCH2, NOTCH3, NOTCH4, NOTO, NOVA2, NOX4, NOX5, NPAS1, NPAS2, NPAS3, NPAT, NPC1, NPC2,
NPDC1, NPEPL1, NPEPPS, NPFFR2, NPHP1, NPHP3, NPHS1, NPL, NPLOC4, NPM1, NPM2, NPR1, NPR3, NPRL3, NPTX2, NPY, NQO1, NQO2, NR1D2, NR1H3, NR1I3, NR2C1, NR2C2, NR2E1, NR2F1,
NR2F6, NR3C1, NR4A1, NR4A2, NR4A3, NR5A1, NR5A2, NRARP, NRAS, NRBP2, NRCAM, NRDC, NRDE2, NRF1, NRG1, NRG2, NRG3, NRG4, NRGN, NRIP2, NRL, NRM, NRP1, NRP2, NRROS,
NRSN1, NRSN2, NRXN1, NRXN2, NRXN3, NSA2, NSD1, NSD2, NSD3, NSFL1C, NSG1, NSG2, NSL1, NSMAF, NSMCE1, NSMCE2, NSMF, NSRP1, NSUN3, NSUN4, NSUN6, NSUN7, NT5C, NT5C2, NT5C3A,
NT5C3B, NT5DC3, NT5DC4, NT5E, NTAN1, NTAQ1, NTF3, NTF4, NTM, NTMT1, NTMT2, NTN1, NTNG2, NTRK1, NTRK3, NUAK1, NUB1, NUBP1, NUBP2, NUCB2, NUCKS1, NUDC, NUDCD3, NUDT1, NUDT17,
NUDT18, NUDT22, NUDT4, NUDT4B, NUDT6, NUF2, NUMA1, NUMB, NUMBL, NUP107, NUP133, NUP155, NUP160, NUP188, NUP205, NUP210, NUP210L, NUP214, NUP42, NUP50, NUP54, NUP85, NUP88, NUP93, NUP98,
NUSAP1, NVL, NXF1, NXN, NXNL2, NXPE3, NXPH1, NXT2, NYAP1, NYNRIN, OARD1, OAS2, OAS3, OASL, OAT, OAZ3, OBSCN, OBSL1, OCM, OCSTAMP, ODAD1, ODAD2, ODC1, ODF1, ODF2,
ODF2L, ODR4, OFCC1, OFD1, OGA, OGDH, OGDHL, OGFOD1, OGFOD3, OGFRL1, OGT, OIP5, OIT3, OLA1, OLAH, OLFM1, OLFM2, OLFM3, OLFML1, OLFML2B, OLFML3, OLIG2, OPA1, OPA3, OPALIN,
OPHN1, OPN1LW, OPTN, OR10AD1, OR10G7, OR10G9, OR10K1, OR11A1, OR11L1, OR13C3, OR13C8, OR14A16, OR1J1, OR2B2, OR2C1, OR2I1, OR2T3, OR2T4, OR2V2, OR3A1, OR3A3, OR4D11, OR4D5, OR4S1, OR51D1,
OR51I2, OR51Q1, OR52A5, OR52B6, OR5A1, OR5M10, OR6C65, OR7G1, OR8B8, OR8H2, OR8J3, OR8S1, ORC1, ORC2, ORC3, ORC4, ORC5, ORMDL3, OS9, OSBP2, OSBPL10, OSBPL1A, OSBPL2, OSBPL3, OSBPL5,
OSBPL7, OSBPL9, OSCAR, OSCP1, OSER1, OSGEP, OSGEPL1, OSGIN2, OSMR, OSTM1, OTOG, OTP, OTUB2, OTUD5, OTUD6B, OTUD7A, OTULIN, OTX1, OVOL1, OVOL2, OVOL3, OXA1L, OXCT1, OXR1, OXSM,
P2RX1, P2RX4, P2RX5, P2RX6, P2RX7, P2RY2, P2RY6, P3H1, P3H2, P3H3, P4HA2, P4HA3, P4HTM, PA2G4, PAAF1, PAAT, PABIR2, PABIR3, PABPC1, PABPC1L, PABPC4, PABPC4L, PABPN1, PACC1, PACRG,
PACRGL, PACS1, PACSIN1, PADI1, PADI2, PADI4, PAF1, PAFAH1B1, PAFAH1B2, PAFAH1B3, PAFAH2, PAGR1, PAH, PAIP2, PAIP2B, PAK1, PAK1IP1, PAK2, PAK3, PAK4, PAK5, PALB2, PALLD, PALM2AKAP2, PALM3,
PALMD, PALS1, PAMR1, PAN2, PANK1, PANK2, PANK3, PANX3, PAPOLA, PAPOLB, PAPOLG, PAPSS1, PAQR4, PAQR7, PARD3B, PARD6B, PARK7, PARN, PARP1, PARP10, PARP11, PARP12, PARP2, PARP4, PARP6,
PARP8, PARVA, PASD1, PASK, PATL2, PATZ1, PAWR, PAX2, PAX6, PAX8, PAX9, PAXBP1, PBK, PBLD, PBRM1, PBX1, PBX2, PC, PCBD1, PCBP2, PCBP3, PCBP4, PCCA, PCCB, PCDH1,
PCDH15, PCDH18, PCDH19, PCDH7, PCDH8, PCDH9, PCDHA2, PCDHA8, PCDHB2, PCDHGA11, PCDHGA7, PCDHGA8, PCDHGB4, PCDHGB5, PCDHGB6, PCED1B, PCF11, PCGF1, PCID2, PCK1, PCK2, PCLAF, PCMTD2, PCNA, PCNT,
PCNX1, PCNX2, PCOLCE2, PCP4, PCSK1, PCSK4, PCSK5, PCSK6, PCSK7, PCTP, PCYOX1L, PCYT1A, PCYT1B, PDAP1, PDCD11, PDCD2, PDCD4, PDCD5, PDCD7, PDCL, PDCL2, PDCL3, PDE10A, PDE11A, PDE12,
PDE1B, PDE2A, PDE3A, PDE3B, PDE4A, PDE4B, PDE4C, PDE4D, PDE6A, PDE6D, PDE7B, PDE8A, PDE8B, PDF, PDGFA, PDGFB, PDGFD, PDGFRA, PDGFRB, PDHA1, PDHB, PDHX, PDIA3, PDIA4, PDIA5,
PDIA6, PDK2, PDK4, PDLIM4, PDLIM5, PDLIM7, PDP1, PDPK1, PDPN, PDPR, PDRG1, PDS5A, PDSS2, PDXDC1, PDXK, PDXP, PDYN, PDZD11, PDZD2, PDZD4, PDZD7, PDZD9, PDZK1IP1, PEA15, PEAK1,
PEAR1, PECAM1, PEF1, PEG10, PELI2, PELI3, PELO, PELP1, PEMT, PENK, PEPD, PER1, PER2, PER3, PEX1, PEX12, PEX13, PEX14, PEX19, PEX26, PEX39, PEX5, PEX7, PFDN1, PFDN2,
PFDN4, PFDN5, PFDN6, PFKFB2, PFKFB3, PFKFB4, PFKM, PFKP, PFN2, PFN4, PGAM1, PGAP2, PGAP3, PGBD1, PGBD3, PGBD4, PGBD5, PGC, PGCKA1, PGD, PGF, PGK1, PGLYRP3, PGLYRP4, PGM3,
PGPEP1, PGPEP1L, PGRMC2, PHACTR1, PHACTR2, PHACTR3, PHACTR4, PHAF1, PHAX, PHB1, PHB2, PHC1, PHC2, PHETA1, PHEX, PHF1, PHF11, PHF12, PHF19, PHF20, PHF21A, PHF5A, PHF6, PHF7, PHF8,
PHGDH, PHIP, PHKB, PHLDB1, PHLPP1, PHLPP2, PHOSPHO1, PHOX2A, PHOX2B, PHTF2, PHYH, PHYHD1, PHYHIP, PHYKPL, PI16, PI4K2B, PI4KA, PI4KB, PIAS1, PIAS2, PIAS3, PICALM, PICK1, PID1, PIDD1,
PIERCE1, PIEZO2, PIGB, PIGBOS1, PIGG, PIGH, PIGK, PIGR, PIGS, PIGT, PIGU, PIGV, PIGX, PIH1D2, PIK3AP1, PIK3C2B, PIK3C3, PIK3CB, PIK3CD, PIK3IP1, PIK3R1, PIK3R2, PIK3R3, PIK3R4, PIK3R5,
PIKFYVE, PILRA, PIM1, PIM3, PIN4, PINK1, PINLYP, PIP4K2B, PIP4K2C, PIP5K1A, PIP5KL1, PISD, PITPNA, PITPNB, PITPNC1, PITPNM2, PITRM1, PITX1, PITX2, PITX3, PIWIL1, PIWIL3, PIWIL4, PJA1, PJA2,
PJVK, PKD1, PKD1L1, PKD1L2, PKD2L2, PKDCC, PKIB, PKIG, PKLR, PKM, PKMYT1, PKN1, PKN2, PKNOX1, PKNOX2, PKP2, PKP4, PLA2G12A, PLA2G12B, PLA2G15, PLA2G1B, PLA2G2C, PLA2G4B, PLA2G4E, PLA2G4F,
PLA2G6, PLA2G7, PLAAT2, PLAAT5, PLAC8, PLAG1, PLAGL1, PLAT, PLAUR, PLB1, PLBD1, PLBD2, PLCB1, PLCD1, PLCD3, PLCD4, PLCG1, PLCG2, PLCH1, PLCXD1, PLCXD2, PLCZ1, PLD1, PLD2, PLD3,
PLEC, PLEK, PLEK2, PLEKHA2, PLEKHA4, PLEKHA5, PLEKHA6, PLEKHA7, PLEKHA8, PLEKHB1, PLEKHB2, PLEKHF2, PLEKHG2, PLEKHG3, PLEKHG4, PLEKHG5, PLEKHH1, PLEKHH2, PLEKHM1, PLEKHM3, PLEKHO1, PLEKHO2, PLG, PLIN1, PLIN5,
PLK1, PLK2, PLK4, PLOD1, PLOD3, PLP1, PLPBP, PLPP2, PLPP4, PLPP5, PLPPR1, PLRG1, PLSCR1, PLSCR2, PLSCR4, PLTP, PLVAP, PLXDC1, PLXDC2, PLXNA1, PLXNA2, PLXNA3, PLXNA4, PLXNB1, PLXNC1,
PMAIP1, PMEL, PMEPA1, PMF1, PMPCA, PMS1, PNCK, PNKD, PNLDC1, PNLIPRP1, PNMA2, PNMA8B, PNN, PNO1, PNOC, PNP, PNPLA1, PNPLA6, PNPLA7, PNPLA8, PNPO, PNPT1, PNRC1, PNRC2, POC1A,
POC1B, POC5, PODNL1, PODXL, POFUT1, POFUT2, POFUT3, POFUT4, POGLUT1, POGLUT3, POGZ, POLA1, POLA2, POLB, POLD2, POLD3, POLDIP3, POLE, POLE3, POLG, POLG2, POLH, POLK, POLL, POLM,
POLN, POLR1A, POLR1B, POLR1C, POLR1D, POLR1E, POLR1H, POLR2A, POLR2C, POLR2D, POLR2F, POLR2J3, POLR2M, POLR3A, POLR3B, POLR3C, POLR3E, POLR3F, POLR3G, POLR3GL, POM121C, POMGNT1, POMT2, PON1, PON3,
POP4, POP5, POPDC1, POR, PORCN, POT1, POTEF, POTEH, POU2AF1, POU2AF3, POU2F1, POU2F2, POU2F3, POU3F2, POU6F1, POU6F2, PPA1, PPA2, PPAN, PPARD, PPARG, PPARGC1A, PPARGC1B, PPCDC, PPCS,
PPDPF, PPFIA1, PPFIA2, PPFIA3, PPFIA4, PPFIBP1, PPFIBP2, PPHLN1, PPIA, PPIB, PPID, PPIG, PPIH, PPIL1, PPIL3, PPIL4, PPIP5K2, PPM1A, PPM1B, PPM1D, PPM1F, PPM1H, PPM1K, PPM1M, PPM1N,
PPOX, PPP1CC, PPP1R10, PPP1R11, PPP1R12A, PPP1R12B, PPP1R13B, PPP1R13L, PPP1R14C, PPP1R15A, PPP1R15B, PPP1R16A, PPP1R17, PPP1R1A, PPP1R2, PPP1R21, PPP1R26, PPP1R2B, PPP1R2C, PPP1R37, PPP1R3A, PPP1R3B, PPP1R3C, PPP1R42, PPP1R8,
PPP2CB, PPP2R1A, PPP2R1B, PPP2R2A, PPP2R2C, PPP2R2D, PPP2R3C, PPP2R5A, PPP2R5B, PPP2R5C, PPP3CB, PPP3CC, PPP3R1, PPP4R1, PPP4R2, PPP4R3A, PPP4R3B, PPP4R4, PPP5C, PPP6C, PPP6R1, PPP6R3, PPRC1, PPT2, PPWD1,
PQBP1, PRAM1, PRAME, PRAMEF18, PRC1, PRCC, PRCD, PRCP, PRDM10, PRDM11, PRDM15, PRDM16, PRDM2, PRDM6, PRDM7, PRDM8, PRDX1, PRDX2, PRDX3, PRDX4, PRDX6, PRELID1, PRELID3B, PREPL, PRF1,
PRICKLE1, PRICKLE3, PRICKLE4, PRIM1, PRIM2, PRIMPOL, PRKAA1, PRKAB1, PRKAB2, PRKACA, PRKACB, PRKACG, PRKAG1, PRKAG2, PRKAR1A, PRKAR2B, PRKCA, PRKCB, PRKCE, PRKCH, PRKCZ, PRKD2, PRKD3, PRKDC, PRKG1,
PRKN, PRKRA, PRKRIP1, PRLR, PRMT2, PRMT2IP, PRMT5, PRMT6, PRMT7, PRND, PROCA1, PROCR, PROK1, PROM1, PRORP, PROS1, PROSER1, PROSER3, PROX1, PROX2, PROZ, PRP4K, PRPF19, PRPF3, PRPF31,
PRPF38A, PRPF4, PRPF40B, PRPF8, PRPS1L1, PRR11, PRR12, PRR13, PRR14L, PRR18, PRR19, PRR23E, PRR27, PRR3, PRR5, PRR5L, PRR7, PRRC2A, PRRC2B, PRRC2C, PRRG1, PRRG2, PRRG4, PRRT1, PRRT2,
PRRT3, PRRX1, PRRX2, PRSS1, PRSS12, PRSS16, PRSS22, PRSS35, PRSS36, PRSS48, PRSS8, PRTFDC1, PRTG, PRUNE1, PRUNE2, PRXL2A, PRXL2B, PRXL2C, PSAP, PSCA, PSD3, PSD4, PSEN1, PSEN2, PSENEN,
PSG11, PSG2, PSG8, PSIP1, PSKH2, PSMA1, PSMA2, PSMA4, PSMA5, PSMA6, PSMA8, PSMB1, PSMB3, PSMB6, PSMB8, PSMB9, PSMC2, PSMC3, PSMC3IP, PSMC4, PSMC5, PSMD1, PSMD11, PSMD12, PSMD13,
PSMD14, PSMD2, PSMD3, PSMD4, PSMD5, PSME3, PSME3IP1, PSME4, PSMF1, PSMG2, PSMG4, PSORS1C1, PSPH, PSRC1, PSTK, PSTPIP1, PTBP3, PTCD1, PTCD2, PTCD3, PTCH1, PTCH2, PTCHD4, PTGDR2, PTGER2,
PTGES2, PTGFRN, PTGIR, PTGIS, PTGR1, PTGR2, PTGR3, PTGS1, PTGS2, PTH1R, PTH2R, PTHLH, PTK2, PTK2B, PTK6, PTK7, PTMA, PTMS, PTOV1, PTP4A1, PTP4A2, PTPA, PTPDC1, PTPN1, PTPN11,
PTPN12, PTPN13, PTPN14, PTPN18, PTPN2, PTPN21, PTPN23, PTPN3, PTPN4, PTPN9, PTPRA, PTPRC, PTPRE, PTPRF, PTPRG, PTPRH, PTPRM, PTPRN, PTPRS, PTPRU, PTPRZ1, PTRH2, PTS, PTTG1, PTTG1IP,
PUM1, PUM2, PURA, PURG, PUS10, PUS3, PUS7, PUS7L, PVR, PVRIG, PWWP3A, PWWP3B, PXDC1, PXDN, PXDNL, PXK, PXMP2, PXMP4, PXN, PXT1, PXYLP1, PYCR1, PYGL, PYGO1, PYM1,
PYROXD2, QARS1, QNG1, QPCTL, QRICH1, QSER1, QSOX1, QSOX2, QTMAN, QTRT2, R3HCC1, R3HCC1L, R3HDM1, R3HDM2, R3HDML, RAB11A, RAB11FIP2, RAB11FIP3, RAB12, RAB13, RAB14, RAB17, RAB19, RAB1A, RAB26

Transcription factor: WT1 (WT1 transcription factor)
